GO term: phosphatidylcholine-sterol O-acyltransferase activator activity
Species: Xenopus tropicalis
Database: Gene Ontology annotations
Description: Binds to and increases the activity of phosphatidylcholine-sterol O-acyltransferase.
Identifier: GO:0060228
Parent terms: is a enzyme activator activity
Aspect: molecular function
Evidence codes: IBA biological aspect of ancestor

Genes annotated directly: enables, IBA (4):
- apoa1 (apolipoprotein A-I)
- apoa4 (apolipoprotein A4)
- apoa5 (apolipoprotein A5)
- apoe (apolipoprotein E)
